# regulation of establishment of cell polarity

Organism: Dictyostelium discoideum
Source: Gene Ontology annotations
Aspect: biological process
Evidence codes: IMP mutant phenotype

Any process that modulates the frequency, rate or extent of establishment of cell polarity.

Genes annotated directly (3):
- DDB_G0287875 (ras association domain-containing protein): involved in, IMP PMID:23135995
- rac1B (Rho GTPase): acts upstream of or within, IMP (part of chemotaxis to cAMP) PMID:10805781
- xacA (RhoGAP domain-containing protein): acts upstream of or within, IMP (part of chemotaxis to cAMP) PMID:10805781

Identifier: GO:2000114
Synonyms: regulation of cell polarization
Parent terms: is a regulation of establishment or maintenance of cell polarity
Regulates: regulates establishment of cell polarity
